Organism: Mus musculus
Source: Gene Ontology annotations
Aspect: biological process
Evidence codes: IBA biological aspect of ancestor

Genes annotated directly (2):
- Exosc10 (exosome component 10): involved in, IBA
- Zcchc7 (zinc finger, CCHC domain containing 7): involved in, IBA

GO term: nuclear polyadenylation-dependent snoRNA catabolic process
The chemical reactions and pathways occurring in the nucleus and resulting in the breakdown of a small nucleolar RNA (snoRNA) molecule, initiated by the enzymatic addition of a sequence of adenylyl residues (polyadenylation) at the 3' end the target snoRNA.
Identifier: GO:0071036
Parent terms: is a sno(s)RNA catabolic process; is a nuclear RNA surveillance
